Gene set: PMC2771360__F4
Species: Homo sapiens
Database: Harmonizome dataset PFOCR Pathway Figure Associations 2024
Description: Microglia Are Mediators of Borrelia burgdorferi-Induced Apoptosis in SH-SY5Y Neuronal Cells (Pathway Figure Optical Character Recognition, )
Study: PMC2771360
Link: https://pfocr.wikipathways.org/figures/PMC2771360__F4.html
Set type: pathway
Association: protein-pathway associations extracted from figures in published literature
Measurement: association by literature curation

Genes (18):
- ATM (ATM serine/threonine kinase)
- ATR (ATR checkpoint kinase)
- BAX (BCL2 associated X, apoptosis regulator)
- CDK4 (cyclin dependent kinase 4)
- CTNNB1 (catenin beta 1)
- CYC1 (cytochrome c1)
- E2F1 (E2F transcription factor 1)
- GML (glycosylphosphatidylinositol anchored molecule like)
- GSK3B (glycogen synthase kinase 3 beta)
- HIPK2 (homeodomain interacting protein kinase 2)
- JMY (junction mediating and regulatory protein, p53 cofactor)
- MDM2 (MDM2 proto-oncogene)
- PCNA (proliferating cell nuclear antigen)
- PIGS (phosphatidylinositol glycan anchor biosynthesis class S)
- PTEN (phosphatase and tensin homolog)
- SCO2 (synthesis of cytochrome C oxidase 2)
- TIGAR (TP53 induced glycolysis regulatory phosphatase)
- WT1 (WT1 transcription factor)
